Set: MG(0:0/18:1(9Z)/0:0)
Species: Homo sapiens
Database: Harmonizome dataset HMDB Metabolites of Enzymes
Link: http://www.hmdb.ca/metabolites/HMDB11537
Set type: metabolite
Association: protein-metabolite associations by manual literature curation
Measurement: association by literature curation

Genes (8):
- ACP6 (acid phosphatase 6, lysophosphatidic)
- AGK (acylglycerol kinase)
- ENPP6 (ectonucleotide pyrophosphatase/phosphodiesterase 6)
- LIPE (lipase E, hormone sensitive type)
- MGLL (monoglyceride lipase)
- MOGAT1 (monoacylglycerol O-acyltransferase 1)
- MOGAT2 (monoacylglycerol O-acyltransferase 2)
- MOGAT3 (monoacylglycerol O-acyltransferase 3)
